Relations of Homo sapiens TUBA3D in curated interaction databases, through Pathway Commons

TUBA3D interacts with AGR2 (BioGRID) [PMID 30575818]; ARHGAP36 (IntAct) [PMID 28514442]; ARL4D (IntAct) [PMID 28514442]; ARPC4 (IntAct) [PMID 24981860]; ARRB1 (IntAct) [PMID 17620599]; ARRB2 (IntAct) [PMID 17620599]; ATP6V0D1 (IntAct) [PMID 28514442]; BCHE (IntAct) [PMID 28514442]; BCL2L14 (IntAct) [PMID 30833792]; BSG (BioGRID) [PMID 28117675]; CCT2 (IntAct) [PMID 28514442]; CCT3 (IntAct) [PMID 28514442]; CD74 (IntAct) [PMID 30833792]; CD81 (BioGRID) [PMID 23463506]; CFAP77 (IntAct) [PMID 28514442]; CHRM3 (IntAct) [PMID 28514442]; CHUK (IntAct) [PMID 14743216]; CLIP1 (IntAct/DIP) [PMID 17563362]; CST7 (IntAct) [PMID 28514442]; CUL3 (BioGRID) [PMID 21145461]; DCAF12 (IntAct) [PMID 28514442]; DCTN1 (IntAct/DIP) [PMID 17563362]; DYNLL1 (HPRD) [PMID 14760703]; ELAVL1 (BioGRID) [PMID 19322201]; ESR2 (IntAct) [PMID 21951318].
TUBA3D interacts with FAM13C (IntAct) [PMID 28514442]; FEZ1 (IntAct) [PMID 28514442]; FYN (HPRD) [PMID 11826099]; GARIN2 (IntAct) [PMID 28514442]; GPN2 (IntAct) [PMID 28514442]; GRM7 (HPRD) [PMID 11953448]; H4C1 (IntAct) [PMID 28514442]; H4C11 (IntAct) [PMID 28514442]; H4C12 (IntAct) [PMID 28514442]; H4C13 (IntAct) [PMID 28514442]; H4C14 (IntAct) [PMID 28514442]; H4C15 (IntAct) [PMID 28514442]; H4C16 (IntAct) [PMID 28514442]; H4C2 (IntAct) [PMID 28514442]; H4C3 (IntAct) [PMID 28514442]; H4C4 (IntAct) [PMID 28514442]; H4C5 (IntAct) [PMID 28514442]; H4C6 (IntAct) [PMID 28514442]; H4C8 (IntAct) [PMID 28514442]; H4C9 (IntAct) [PMID 28514442]; HEY1 (BioGRID) [PMID 27129302]; HJURP (IntAct) [PMID 28514442]; HMGB1 (IntAct) [PMID 28514442]; HSFY1 (IntAct) [PMID 28514442]; HSFY2 (IntAct) [PMID 28514442].
TUBA3D interacts with IKBKB (IntAct) [PMID 14743216]; IKBKE (IntAct) [PMID 14743216]; IKBKG (IntAct) [PMID 14743216]; KATNA1 (IntAct) [PMID 26929214]; KATNAL1 (IntAct) [PMID 26929214]; KATNAL2 (IntAct) [PMID 26929214]; KATNB1 (IntAct) [PMID 26929214]; KATNBL1 (IntAct) [PMID 26929214]; LGALS7 (IntAct) [PMID 28514442]; LGALS7B (IntAct) [PMID 28514442]; LRRCC1 (IntAct) [PMID 28514442]; MAP1LC3A (IntAct) [PMID 20562859]; MAP3K1 (IntAct) [PMID 14743216]; MAP3K14 (IntAct) [PMID 14743216]; MAP3K3 (IntAct) [PMID 14743216]; MAP3K7 (IntAct) [PMID 14743216]; MAP3K8 (IntAct) [PMID 14743216]; MFSD4B (IntAct) [PMID 28514442]; MTM1 (IntAct) [PMID 28514442]; MYC (HPRD) [PMID 7651436]; NBEAL2 (IntAct) [PMID 29187380]; NEK4 (IntAct) [PMID 25798074, 27173435]; NFKB2 (IntAct) [PMID 14743216]; NFKBIA (IntAct) [PMID 14743216]; NFKBIB (IntAct) [PMID 14743216].
TUBA3D interacts with NFKBIE (IntAct) [PMID 14743216]; NLRP7 (BioGRID) [PMID 33838681]; NMI (IntAct/HPRD) [PMID 16189514]; OLFM1 (IntAct) [PMID 28514442]; P2RY8 (IntAct) [PMID 28514442]; PAK1 (IntAct) [PMID 31980649]; PFDN5 (HPRD) [PMID 11535601]; PML (IntAct) [PMID 28514442]; PRKN (BioGRID) [PMID 24244333]; PTPN9 (BioGRID) [PMID 27432908]; PXN (HPRD) [PMID 10840040]; REL (IntAct) [PMID 14743216]; RELA (IntAct) [PMID 14743216]; RELB (IntAct) [PMID 14743216]; RETREG3 (IntAct) [PMID 28514442]; RIPK1 (IntAct) [PMID 14743216]; RIPK2 (IntAct) [PMID 14743216]; RIPK3 (IntAct) [PMID 14743216]; ROGDI (IntAct) [PMID 28514442]; SH2D4A (IntAct) [PMID 28514442]; SIAH1 (HPRD) [PMID 11146551]; SLC15A3 (IntAct) [PMID 30833792]; SOCS1 (IntAct) [PMID 19327355]; SPAG5 (IntAct) [PMID 27173435]; STK4 (IntAct) [PMID 23386615].
TUBA3D interacts with STXBP3 (IntAct) [PMID 28514442]; TAB1 (IntAct) [PMID 14743216]; TAB2 (IntAct) [PMID 14743216]; TANK (IntAct) [PMID 14743216]; TBK1 (IntAct) [PMID 14743216]; TCP11L2 (IntAct) [PMID 28514442]; TNFRSF1A (IntAct) [PMID 14743216]; TNFRSF1B (IntAct) [PMID 14743216]; TPT1 (IntAct) [PMID 27607350]; TRADD (IntAct) [PMID 14743216]; TRAF1 (IntAct) [PMID 14743216]; TRAF2 (IntAct) [PMID 14743216]; TRAF6 (IntAct) [PMID 14743216]; TTC5 (IntAct) [PMID 28514442]; TUBA1A (IntAct) [PMID 28514442]; TUBB4B (BioGRID) [PMID 26344197]; TUBG1 (HPRD) [PMID 11082048]; TXNDC9 (IntAct) [PMID 28514442]; UBC (BioGRID) [PMID 23314748]; UBL4A (BioGRID) [PMID 23246001]; UNC93B1 (IntAct) [PMID 30833792]; USH1C (IntAct) [PMID 27173435]; UTP3 (IntAct) [PMID 28514442]; VAV1 (IntAct) [PMID 31980649]; VHL (BioGRID) [PMID 21942715].
TUBA3D interacts with YWHAQ (IntAct/HPRD) [PMID 15324660]; ZNF219 (IntAct) [PMID 28514442]; ZNF24 (IntAct) [PMID 28514442]; ZNF384 (IntAct) [PMID 28514442]; ZNF408 (IntAct) [PMID 28514442]; ZNF416 (IntAct) [PMID 28514442]; ZNF610 (IntAct) [PMID 28514442].